Organism: Homo sapiens
Source: LncTarD

Positively regulated targets (10):
- NUDT19 (nudix hydrolase 19): Hepatocellular carcinoma, epithelial to mesenchymal transition(+);cell proliferation(+);cell migration(+); PMID 33979257
- NET1 (neuroepithelial cell transforming 1): Gastric cancer, ceRNA(miR-22), cell proliferation(+);cell invasion(+);cell metastasis(+); PMID 34771549
- NUAK1 (NUAK family kinase 1): Nasopharynx carcinoma, ceRNA(miR-625), cell proliferation(+);cell migration(+);cell invasion(+);apoptosis process(-);tumor growth(+); PMID 31819474
- MYC (MYC proto-oncogene, bHLH transcription factor): Head and neck squamous cell carcinoma, transcriptional regulation, cell viability(+);colony formation(+);radiosensitivity(-);chemosensitivity(-); PMID 31413594
- PAX8 (paired box 8): Pancreatic cancer, ceRNA(miR-330-5p), epithelial to mesenchymal transition(+);cell invasion(+);cell metastasis(+); PMID 30639194
- YWHAZ (tyrosine 3-monooxygenase/tryptophan 5-monooxygenase activation protein zeta): Oral squamous cell carcinoma, ceRNA(miR-185-5p), cell proliferation(+);cell invasion(+);apoptosis process(-); PMID 31442551
- HDGF (heparin binding growth factor): Hepatocellular carcinoma, ceRNA(miR-3619-5p), cell proliferation(+);cell migration(+);cell invasion(+);cell growth(+); PMID 31915027
- RRM2 (ribonucleotide reductase regulatory subunit M2): Cervical cancer, ceRNA(miR-5095), radioresistance(+);cell proliferation(+);cell growth(+); PMID 31169309
- VEGFC (vascular endothelial growth factor C): Urinary bladder cancer, histone modification, cell metastasis(+); PMID 29355840
- PHF6 (PHD finger protein 6): Endometrial cancer, ceRNA(miR-3174), cell proliferation(+);cell migration(+);cell invasion(+); PMID 34859848

Targets, other relation (1):
- WDR5 (WD repeat domain 5): Urinary bladder cancer, interact with protein, cell metastasis(-); PMID 29355840

Regulator (lncRNA or gene): LINC00958 (long independently transcribed non-coding RNA 958)
